Organism: Mus musculus
Source: miEAA, miRBase Chromosomes mature

microRNAs (164):
mmu-miR-374b-3p, mmu-miR-7646-5p, mmu-miR-883a-5p, mmu-miR-881-3p, mmu-miR-3110-3p, mmu-miR-6382, mmu-miR-7646-3p, mmu-miR-717, mmu-miR-374c-5p, mmu-miR-450a-2-3p, mmu-miR-188-3p, mmu-miR-471-5p, mmu-miR-1264-3p, mmu-miR-3113-3p, mmu-miR-450b-3p, mmu-miR-3112-5p, mmu-miR-3110-5p, mmu-miR-374c-3p, mmu-miR-542-5p, mmu-miR-1198-3p, mmu-miR-224-3p, mmu-miR-6383, mmu-miR-463-3p, mmu-miR-363-5p, mmu-miR-224-5p,
mmu-miR-5617-3p, mmu-miR-3620-3p, mmu-miR-1264-5p, mmu-miR-881-5p, mmu-miR-20b-5p, mmu-miR-3473a, mmu-miR-223-5p, mmu-miR-421-5p, mmu-miR-106a-5p, mmu-miR-503-3p, mmu-miR-504-3p, mmu-miR-465b-3p, mmu-miR-880-5p, mmu-miR-742-3p, mmu-miR-465d-3p, mmu-miR-3552, mmu-miR-188-5p, mmu-miR-7091-3p, mmu-miR-1298-5p, mmu-miR-201-5p, mmu-miR-672-5p, mmu-miR-384-5p, mmu-miR-98-3p, mmu-miR-504-5p, mmu-miR-7091-5p,
mmu-miR-3113-5p, mmu-miR-221-3p, mmu-miR-743b-3p, mmu-miR-463-5p, mmu-miR-3475-5p, mmu-miR-500-5p, mmu-miR-7093-3p, mmu-miR-363-3p, mmu-miR-767, mmu-miR-7092-3p, mmu-miR-1912-5p, mmu-miR-361-3p, mmu-miR-500-3p, mmu-miR-6384, mmu-miR-221-5p, mmu-miR-672-3p, mmu-miR-880-3p, mmu-miR-7673-5p, mmu-miR-2137, mmu-miR-652-3p, mmu-miR-883b-5p, mmu-miR-676-5p, mmu-miR-452-5p, mmu-miR-871-5p, mmu-miR-452-3p,
mmu-miR-471-3p, mmu-miR-743a-5p, mmu-miR-106a-3p, mmu-miR-465c-5p, mmu-miR-503-5p, mmu-miR-448-3p, mmu-miR-20b-3p, mmu-miR-878-5p, mmu-miR-883b-3p, mmu-miR-7673-3p, mmu-miR-362-3p, mmu-miR-652-5p, mmu-miR-1970, mmu-miR-465a-5p, mmu-miR-542-3p, mmu-miR-470-5p, mmu-miR-501-5p, mmu-miR-98-5p, mmu-miR-501-3p, mmu-miR-105, mmu-miR-351-3p, mmu-miR-676-3p, mmu-miR-1906, mmu-miR-361-5p, mmu-miR-362-5p,
mmu-miR-470-3p, mmu-miR-322-5p, mmu-miR-3475-3p, mmu-miR-718, mmu-miR-325-5p, mmu-miR-3620-5p, mmu-miR-532-3p, mmu-miR-505-5p, mmu-miR-883a-3p, mmu-miR-743a-3p, mmu-miR-92a-2-5p, mmu-miR-5617-5p, mmu-miR-223-3p, mmu-miR-201-3p, mmu-miR-1198-5p, mmu-miR-18b-5p, mmu-miR-743b-5p, mmu-miR-450a-1-3p, mmu-let-7f-2-3p, mmu-miR-505-3p, mmu-miR-7093-5p, mmu-miR-1911-5p, mmu-miR-18b-3p, mmu-miR-465d-5p, mmu-miR-5116,
mmu-miR-532-5p, mmu-miR-92a-3p, mmu-miR-465b-5p, mmu-miR-384-3p, mmu-miR-351-5p, mmu-miR-878-3p, mmu-miR-3472, mmu-miR-1912-3p, mmu-miR-5132-5p, mmu-miR-764-3p, mmu-miR-465a-3p, mmu-miR-547-5p, mmu-miR-871-3p, mmu-miR-374b-5p, mmu-miR-322-3p, mmu-miR-509-5p, mmu-miR-742-5p, mmu-miR-450a-5p, mmu-miR-680, mmu-miR-19b-3p, mmu-miR-1298-3p, mmu-miR-19b-2-5p, mmu-miR-222-3p, mmu-miR-7092-5p, mmu-miR-1911-3p,
mmu-miR-448-5p, mmu-miR-465c-3p, mmu-miR-741-5p, mmu-miR-5132-3p, mmu-miR-3112-3p, mmu-miR-325-3p, mmu-miR-509-3p, mmu-miR-450b-5p, mmu-miR-547-3p, mmu-miR-421-3p, mmu-miR-764-5p, mmu-miR-741-3p, mmu-miR-222-5p, mmu-let-7f-5p

microRNA set: Chromosome X
